# NR1I2 (nuclear receptor subfamily 1 group I member 2)

Organism: Homo sapiens
Source: GTRD 20.06
Method: at least one ChIP-seq meta-cluster of the factor in the promoter, -1000 to +100 bp from the transcription start site

Bound genes (382):
ALDH2, CDCA3, AC026191.1, SNORD25, UBE2H, ENSG00000260007, SLC3A2, PPAN, CLN6, ENSG00000259238, RPS19BP1, RIMOC1, KLHL35, EBAG9, GTF2H4, EMC9, AP2B1, IFNAR1, MARCHF3, TMEM39A, SFR1, NFE2L3, DMAP1, CLN5, GTF2A2,
ENSG00000258529, RPS27L, CYP51A1-AS1, RNU6-92P, NAA80, NAXE, PEX5, DIP2A, LARP4, GMEB2, NUP214, LINC02029, PNO1, AC142472.1, ENSG00000255992, RAB7A, PPAN-P2RY11, EPS8, AC009403.2, MRPL11, AL138966.2, PAGR1, PABPC1, ENSG00000212127, AL591222.1,
GPA33, XRCC6, MTCH2, AC108134.2, RN7SL525P, SPEF2, PPM1K, PRH1-PRR4, MRPS21, AC108488.1, KDM1A, DNAAF10, NCAPD3, KMT2E, MAPKBP1, KANSL1, LOC105372480, BNIP2, CCNT1, AP2A1, RNF6, AK2, VPS26B, TRIM28, ZNF250,
SLC35E3, FEN1, ADPGK-AS1, CKAP2, TMT1B, DNAJB12, ENSG00000277269, CHMP3, FBXO42, ENSG00000259700, TUBG1, ZFYVE27, MAPKAPK5, PARP6, MAP3K5, MAN2C1, SNHG21, ARL6IP1, HEXA, PRANCR, DGKA, RPL8, LENG9, HSP90AB1, ERVK3-1,
TMEM87A, EIF2B5, YBX3, HIPK1-AS1, ESYT2, TP53BP1, PUS1, DDX23, SCARB1, RACGAP1, FAM135A, MIR4482, SLC37A3, VDR, TPM1, SLC25A12, HINFP, CHCHD3, WAPL, COPS7A, PTRHD1, FBXL5, TECPR1, MIMS1, UBE3A,
EIF3J, CYB561D2, EID1, HMGCR, POLR2M, HYAL3, AC134349.1, MRPL36, LIMA1, RAD50, VPS45, CFAP68, ADPGK, MRRF, UBQLN1, DAGLB, EEF1A1, ETFA, LLPH-DT, BRI3, THUMPD3, ATMIN, PTPA, DDX21, PEX6,
SIN3A, MHENCR, KCTD21, POU2F1, AL365436.2, INTS14, ENSG00000254732, RAB5IF, NAP1L4, ENSG00000181222, TOPBP1, UBE2M, RPS29, PRR4, HOMER1, ENSG00000245281, DNAJC2, USP35, CCAT2, IL5, SRGAP1, EIF2AK4, MPI, AC018653.1, DHCR7-DT,
ZC3H14, ENSG00000255045, H2AZ2-DT, PCBP1-AS1, RBM33, ENSG00000254791, ANXA2, MAPKAPK5-AS1, SNORD26, ENSG00000256627, ZBTB4, LNCATV, AC068790.5, CPSF7, TMEM14A, CEP85, ZBED11, RHOA, MEPCE, CCDC15, NME1, MFAP3, ENSG00000279691, GTF3C6, LSM8,
AGBL5, LNCTAM34A, ENSG00000260000, CDK12, AGPAT1, BOK, PSMB7, CCNI2, CCDC107, RBM17, LOC105370921, NUP205, ALCAM, MCMBP, H2AZ2, SLC12A9-AS1, ARPC1A, MYL5, ENSG00000239569, HBP1, EFCAB5, FAM187A, ENSG00000244036, PRH1, ENSG00000244668,
ENSG00000116957, SAYSD1, SNRNP35, HIPK1, RAPGEF6, AHNAK, RAP1A, SNORA9, LINC-PINT, LACTB, FOXM1, SLC61A1, ENSG00000239944, UBQLN1-AS1, DESI1, NAT10, ENSG00000130703, ASAH1, INO80, DDR1, SAP30BP-AS1, SIRT2, SLC24A1, RNMT, TOMM7,
AC005324.5, NLN, LPCAT4, ZNF609, SNHG1, ENSG00000258325, EFTUD2, SLC9A4, MEST, RPS6KB1, ITFG2-AS1, ENSG00000279865, COA4, HEXA-AS1, PTPN23-DT, HEXIM1, SIM2, TNFAIP8, UACA, EIF3J-DT, C2CD4A, AC019131.1, AMPD2, RETREG3, CSRP2,
ASNS, SLC6A9, FBXO38, RHNO1, LIAT1, REEP5, TULP3, SLC20A1, NPRL2, RBM22, C5orf34, STOML2, SLC38A1, CRAT, NFIX, NCBP2AS2, FAM114A2, IMPDH1, COPZ1, TMEM131, TUFT1, MIR4727, GARS1, ATP5MC2, MLST8,
ITFG2, ENSG00000260342, DHCR7, SLC12A2, ENSG00000272104, DR1, ASB7, LINC01671, DNAAF19, CTSH, TUBD1, MYG1, STN1, EIF4E, AGBL5-AS1, GANC, FDXACB1, ASCC3, AL139099.4, ACAT2, RAD51, ATP5ME, POLDIP3, SHC4, MIR1284,
LRRC14, RAB18, PPAT, USP5, NBN, ACAD10, DPP8, RN7SL1, SEC23IP, ABCC3, ARMH3, ENSG00000283208, CXXC1, ANG, VPS13B-DT, RN7SKP193, LOC105371430, CASD1, NCBP2, DDX39A, RNASE4, IDNK, ENC1, C12orf60, PDAP1,
ZCWPW1, PLAUR, DLL4, AMACR, PAICS, RNU12, SMIM30, BUD31, AC092142.2, TIGD4, SGO2, AC009097.4, Z93241.1, COX18, ENSG00000272721, AGPAT3, SLC12A2-DT, ARIH1, USP45, PRDM4, ENO1, GAS5, SLC12A9, RBM33-DT, RPLP1,
PPIA, SELENOH, PSMC2, SLC2A1, ASXL2, TCTA, YEATS2
